# Bernard-Soulier Syndrome

Organism: Homo sapiens
Source: DisGeNET, all sources
Class: Disease or Syndrome

Score 0.3 or more (3):
GP1BA, GP1BB, GP9

Score 0.1 to 0.3 (4):
- SEPTIN5 (septin 5)
- CHRNE (cholinergic receptor nicotinic epsilon subunit)
- VWF (von Willebrand factor)
- PRB2 (proline rich protein BstNI subfamily 2)

Score below 0.1, mostly text-mined (39):
- GP5 (glycoprotein V platelet)
- SEPT5-GP1BB (SEPT5-GP1BB readthrough)
- ITGA2B (integrin subunit alpha 2b)
- C4BPA (complement component 4 binding protein alpha)
- FGFR2 (fibroblast growth factor receptor 2)
- MYH9 (myosin heavy chain 9)
- PRNP (prion protein (Kanno blood group))
- PRDX2 (peroxiredoxin 2)
- ABCB6 (ATP binding cassette subfamily B member 6 (LAN blood group))
- CARD14 (caspase recruitment domain family member 14)
- NLRP3 (NLR family pyrin domain containing 3)
- C3 (complement C3)
- CASP1 (caspase 1)
- CRK (CRK proto-oncogene, adaptor protein)
- MAPK14 (mitogen-activated protein kinase 14)
- F2 (coagulation factor II, thrombin)
- F11 (coagulation factor XI)
- FBLN1 (fibulin 1)
- FN1 (fibronectin 1)
- IL1B (interleukin 1 beta)
- IL4R (interleukin 4 receptor)
- ITGA2 (integrin subunit alpha 2)
- ITGB1 (integrin subunit beta 1)
- ITGB3 (integrin subunit beta 3)
- LGALS8 (galectin 8)
- PF4 (platelet factor 4)
- MAPK1 (mitogen-activated protein kinase 1)
- RYR1 (ryanodine receptor 1)
- THPO (thrombopoietin)
- TPO (thyroid peroxidase)
- AIMP2 (aminoacyl tRNA synthetase complex interacting multifunctional protein 2)
- ADIPOQ (adiponectin, C1Q and collagen domain containing)
- GRAP2 (GRB2 related adaptor protein 2)
- AHSA1 (activator of HSP90 ATPase activity 1)
- RNF19A (ring finger protein 19A, RBR E3 ubiquitin protein ligase)
- POLDIP2 (DNA polymerase delta interacting protein 2)
- QRSL1 (glutaminyl-tRNA amidotransferase subunit QRSL1)
- XYLT1 (xylosyltransferase 1)
- TRAP

UMLS: C0005129
